Organism: Mus musculus
Source: Gene Ontology annotations
Aspect: cellular component
Evidence codes: IBA biological aspect of ancestor; IDA direct assay; IEA electronic annotation; ISO sequence orthology; ISS sequence or structural similarity; TAS traceable author statement

Genes annotated directly (3):
- Ahr (aryl-hydrocarbon receptor): part of, TAS PMID:17569696; IBA
- Hsp90ab1 (heat shock protein 90 alpha (cytosolic), class B member 1): part of, ISS; IEA; ISO
- Aip (aryl-hydrocarbon receptor-interacting protein): part of, IDA PMID:9083006

Genes annotated directly: part of, IBA (5):
Ahrr Arnt Arnt2 Bmal1 Bmal2

GO term: aryl hydrocarbon receptor complex
A protein complex that acts as an aryl hydrocarbon (Ah) receptor. Cytosolic and nuclear Ah receptor complexes have different subunit composition, but both contain the ligand-binding subunit AhR.
Identifier: GO:0034751
Synonyms: AhR complex; AHRC
Parent terms: is a signaling receptor complex; is a intracellular protein-containing complex
Child terms with annotated genes: cytosolic aryl hydrocarbon receptor complex (1); nuclear aryl hydrocarbon receptor complex (2)
